Organism: Arabidopsis thaliana
Source: Gene Ontology annotations
Aspect: biological process
Evidence codes: IBA biological aspect of ancestor

Genes annotated directly: involved in, IBA (4):
UGD3 UGD1 UGD2 UDG4

GO term: glycosaminoglycan biosynthetic process
The chemical reactions and pathways resulting in the formation of glycosaminoglycans, any one of a group of linear polysaccharides composed of repeating disaccharide units.
Identifier: GO:0006024
Synonyms: glycosaminoglycan anabolism; glycosaminoglycan biosynthesis; glycosaminoglycan formation; glycosaminoglycan synthesis
Parent terms: is a aminoglycan biosynthetic process; is a glycosaminoglycan metabolic process
